GO term: fatty acid elongation, saturated fatty acid
Species: Mus musculus
Database: Gene Ontology annotations
Description: Elongation of a saturated fatty acid chain.
Identifier: GO:0019367
Parent terms: is a fatty acid elongation
Aspect: biological process
Evidence codes: IBA biological aspect of ancestor; IEA electronic annotation; IMP mutant phenotype; ISO sequence orthology; ISS sequence or structural similarity

Genes annotated directly (4):
- Hsd17b12 (hydroxysteroid (17-beta) dehydrogenase 12): involved in, IEA; ISO
- Elovl5 (ELOVL fatty acid elongase 5): involved in, IEA; IBA
- Elovl2 (ELOVL fatty acid elongase 2): involved in, IEA; IBA
- Elovl3 (ELOVL fatty acid elongase 3): involved in, IMP PMID:14581464; IEA; IBA; ISO

Genes annotated directly: involved in, IEA; ISS; IBA; ISO (4):
- Elovl1 (ELOVL fatty acid elongase 1)
- Elovl4 (ELOVL fatty acid elongase 4)
- Elovl6 (ELOVL fatty acid elongase 6)
- Elovl7 (ELOVL fatty acid elongase 7)
